PMC5629025-elife-27159-fig1-data1.xlsx-Direct AR Target genes-KO Only Down-Regulated Genes
Homo sapiens, Enrichr library Rummagene signatures

Study: PMC5629025
Set type: gene sets mined from supplementary tables of open-access papers
Resource: https://rummagene.com/

Labelled down (17):
- LYPD6B (LY6/PLAUR domain containing 6B)
- KALRN (kalirin RhoGEF kinase)
- TGM3 (transglutaminase 3)
- SPOCK2 (SPARC (osteonectin), cwcv and kazal like domains proteoglycan 2)
- PDE4D (phosphodiesterase 4D)
- NRXN1 (neurexin 1)
- OPRK1 (opioid receptor kappa 1)
- SESN1 (sestrin 1)
- PARM1 (prostate androgen-regulated mucin-like protein 1)
- BEND7 (BEN domain containing 7)
- FBN1 (fibrillin 1)
- LNX2 (ligand of numb-protein X 2)
- KIAA1217 (KIAA1217)
- DCLK1 (doublecortin like kinase 1)
- KCNMB4 (potassium calcium-activated channel subfamily M regulatory beta subunit 4)
- INSIG2 (insulin induced gene 2)
- DSG4 (desmoglein 4)
